GO term: carboxylesterase activity
Species: Drosophila melanogaster
Database: Gene Ontology annotations
Description: Catalysis of the reaction: a carboxylic ester + H2O = a carboxylate + an alcohol + H+.
Identifier: GO:0106435
Parent terms: is a carboxylic ester hydrolase activity
Aspect: molecular function
Evidence codes: IDA direct assay; IEA electronic annotation; IMP mutant phenotype; ISS sequence or structural similarity

Genes annotated directly (20):
- CG5355 (uncharacterized protein): enables, IDA PMID:22198472
- alpha-Est10 (alpha-Esterase-10): enables, IEA; ISS PMID:22198472
- alpha-Est5 (alpha-Esterase-5): enables, IDA PMID:12974951; IDA PMID:22198472; IEA
- alpha-Est9 (alpha-Esterase-9): enables, IEA; ISS PMID:22198472
- Nlg1 (Neuroligin 1): enables, IEA
- Jhe (Juvenile hormone esterase): enables, IDA PMID:22198472; IEA
- alpha-Est1 (alpha-Esterase-1): enables, IEA; ISS PMID:22198472
- alpha-Est8 (alpha-Esterase-8): enables, IEA; ISS PMID:22198472
- alpha-Est4 (alpha-Esterase-4): enables, IEA; ISS PMID:22198472
- alpha-Est3 (alpha-Esterase-3): enables, IEA; ISS PMID:22198472
- Est-6 (Esterase 6): enables, IDA PMID:22198472; IDA PMID:9435945; IEA
- alpha-Est7 (alpha-Esterase-7): enables, IDA PMID:12974951; IDA PMID:22198472; IMP PMID:22198472; IEA
- puml (pummelig): enables, IDA PMID:22198472
- alpha-Est6 (alpha-Esterase-6): enables, IEA; ISS PMID:22198472
- CG14717 (uncharacterized protein): enables, ISS
- CG2059 (uncharacterized protein): enables, IDA PMID:22198472
- Est-P (Esterase P): enables, IDA PMID:9435945; IEA
- Jhedup (Juvenile hormone esterase duplication): enables, IDA PMID:30611903; IEA
- alpha-Est2 (alpha-Esterase-2): enables, IDA PMID:22198472; IEA
- Ace (Acetylcholine esterase): enables, IEA

Genes annotated directly: enables, IEA; ISS (7):
- CG3841 (uncharacterized protein)
- CG4757 (uncharacterized protein)
- CG6414 (uncharacterized protein)
- clt (cricklet)
- Est-Q (Esterase Q)
- Est17
- gas (gasoline)
